# positive regulation of lysosomal protein catabolic process (GO:1905167)

Organism: Mus musculus
Source: miEAA, GO Annotations indirect mature

microRNAs (16):
mmu-miR-10a-5p, mmu-miR-10b-5p, mmu-miR-1941-5p, mmu-miR-19b-3p, mmu-miR-223-3p, mmu-miR-290a-5p, mmu-miR-292a-5p, mmu-miR-301b-3p, mmu-miR-3074-1-3p, mmu-miR-3082-5p, mmu-miR-3090-3p, mmu-miR-339-5p, mmu-miR-345-3p, mmu-miR-466g, mmu-miR-665-3p, mmu-miR-706
